Organism: Homo sapiens
Source: KEA3, ARCHS4.coexp library
Content: genes co-expressed with the kinase across public RNA-seq samples

Co-expressed genes (300):
ABCB9, ABHD1, ACBD7, ACOT11, ACOXL, ACTG1P9, ADGRD2, AGO3, AMD1P4, AP4S1, ASB18, ASPA, ATP1A4, BCAS4, BCL2L15, BNIP3P37, C5AR2, CA5A, CABP4, CARD14, CATIP, CATSPERB, CATSPERG, CCDC122, CCDC30,
CCNB3P1, CDY8P, CEACAM22P, CFAP221, CFAP69, CFAP74, CFAP92, CHST6, CNKSR3, CNR2, CRPPA, CRX, CYB5R5, CYP27C1, DAPK2, DISP2, DMC1, DRC8, EFCAB12, EFCAB6, ELOCP13, ELOCP15, ELOCP33, ELOCP8, ELOCP9,
EPPIN, ETFBKMT, F2RL3, FAAP24, FAM153CP, FAM221A, FAM227A, FAM228B, FAM9B, FBXO48, FBXW10, FER1L5, FOS, FOXL2NB, FRMPD1, FUT1, GALR1, GFOD2, GLB1L3, GLIPR1L2, GRM6, GSDMA, GSTO2, GTF2IP7, GTF2IRD2,
GYG2P1, HAP1, HCAR1, HERC2P5, HERC2P8, HMGB1P39, HMGB1P8, HTN1, HTN3, HTR3B, HYAL4, HYKK, IDO2, IFT22, IGHD1-1, IGHD1-14, IGHD1-20, IGHD1-26, IGHD1-7, IGHD1OR15-1A, IGHD1OR15-1B, IGHD2-21, IGHD3OR15-3A, IGHD3OR15-3B, IGHD4-11,
IGHD4-17, IGHD4-23, IGHD4-4, IGHD4OR15-4A, IGHD4OR15-4B, IGHD5-12, IGHD5-18, IGHD5-24, IGHD5-5, IGHD5OR15-5A, IGHD5OR15-5B, IGHD6-13, IGHD6-19, IGHD6-25, IGHD6-6, IGHD7-27, IGHV1OR16-2, IGHVII-67-1, IGHVIII-22-2, IGHVIII-25-1, IHO1, INGX, IZUMO2, KCNG4, KCNJ14,
KCNV1, KCTD19, KIF6, KIR3DX1, KRT42P, KRTAP5-14P, LASP1NB, LCTL, LETM2, LHFPL5, LINC02210, LRRC36, LRRC57, LYPD5, MAGI2, MANSC1, MAP3K15, MAS1, MCF2L2, MDS2, MGAT4C, MOGAT3, MORN3, MPLKIP, MPV17L,
MRLN, MRPS17P1, MS4A10, MTCO1P25, MTFMT, MTND4P30, MYCBPAP, MYL10, NCMAP, NEK5, NICN1, NMNAT1, NMTRS-TGA3-1, NOS1, NOTO, NPAP1, NPFFR1, NUGGC, OLA1P2, OLA1P3, OPA3, OPHN1, OPRD1, OR7D2, OTUD6A,
P2RX5-TAX1BP3, PAAF1, PCDH11Y, PCDHA4, PCDHB1, PCDHB13, PCDHGA6, PCDHGA8, PDCD6IPP2, PDE4C, PDZD7, PGBD4, PKD1L2, PLA2G4C, POLN, PPP5D1P, PRR19, PRSS27, PSPN, PTGES3L, PTGR2, RBM22P2, RBMY2UP, RDH13, RGPD5,
RHBG, RILPL1, RNF222, RNFT2, RP1L1, RPL29P25, RPS6KA5, RPS6P20, SCD5, SCRG1, SH2D3A, SH2D6, SLC14A2, SLC1A6, SLC26A8, SLC30A2, SLC35E3, SLC36A2, SLC51A, SLC52A1, SLC7A14, SNTG1, SPATA6L, SPIRE2, SSTR2,
STMND1, STOML1, STPG1, TCEANC2, TCF23, TERB1, TLCD2, TMC2, TMC7, TMEM192, TMEM213, TMEM236, TMEM266, TMEM52B, TMEM78, TMPRSS11BNL, TRBD1, TRDD1, TRDD2, TRDD3, TRIM60P10Y, TRIM72, TRIM73, TRMT9B, TSLIG3C,
TSPAN10, TSPY16P, TSPY21P, UBE2V1P7, USHBP1, USP9YP24, VENTXP4, WDR17, WFDC1, WNT9B, WTIP, XKR5, YWHAEP2, ZBTB3, ZBTB8A, ZBTB8B, ZDHHC15, ZKSCAN3, ZNF26, ZNF283, ZNF321P, ZNF382, ZNF383, ZNF385C, ZNF396,
ZNF471, ZNF483, ZNF490, ZNF506, ZNF527, ZNF554, ZNF556, ZNF626, ZNF665, ZNF674, ZNF70, ZNF713, ZNF716, ZNF726, ZNF774, ZNF785, ZNF793, ZNF8, ZNF829, ZNF835, ZNF843, ZNF891, ZNF90P3, ZNF969P, ZNF99

Kinase: NIM1K (NIM1 serine/threonine protein kinase)
